PD232522
Homo sapiens, Probes & Drugs

Targets (6):
- CYP1A2 (cytochrome P450 family 1 subfamily A member 2): biochemical pActivity 4.55
- CYP2C19 (cytochrome P450 family 2 subfamily C member 19): biochemical pActivity 5.7
- CYP2C9 (cytochrome P450 family 2 subfamily C member 9): biochemical pActivity 5.5
- CYP2D6 (cytochrome P450 family 2 subfamily D member 6 (gene/pseudogene)): biochemical pActivity 5.5
- CYP3A4 (cytochrome P450 family 3 subfamily A member 4): biochemical pActivity 4.95
- RORC (RAR related orphan receptor C): biochemical pActivity 4.47
